Organism: Homo sapiens
Source: Enrichr library Elsevier Pathway Collection
Set type: genes taking part in a curated pathway
Resource: http://www.transgene.ru/disease-pathways/

Genes (20):
ADM, AVP, CALCA, EDN1, EDNRA, EPO, F2, F2R, HMOX1, ITGB2, NOS2, NOS3, NPPB, NPY, PDE5A, PLAT, PROC, ROCK1, SOD1, TNF

Set: Proteins Involved in Vasospasm
